GO term: nucleoside transmembrane transport
Species: Xenopus tropicalis
Database: Gene Ontology annotations
Description: The directed movement of nucleoside across a membrane.
Identifier: GO:1901642
Synonyms: nucleoside membrane transport
Parent terms: is a nucleoside transport; is a transmembrane transport
Child terms with annotated genes: purine nucleoside transmembrane transport (1); uridine transmembrane transport (2)
Aspect: biological process
Evidence codes: IBA biological aspect of ancestor; IEA electronic annotation

Genes annotated directly (1):
- slc28a1 (solute carrier family 28 member 1): acts upstream of or within, IEA | involved in, IBA

Genes annotated directly: acts upstream of or within, IEA (4):
slc28a3, slc29a1, slc29a2, slc29a3
